CDKN1A (Homo sapiens): relations recorded in curated interaction databases

CDKN1A interacts with A1BG (IntAct/BioGRID) [PMID 21900206]; A2M (IntAct/BioGRID) [PMID 21900206]; ABL1 (BioGRID) [PMID 23007395]; ABR (BioGRID) [PMID 23443559]; ACTA2-AS1 (BioGRID) [PMID 33751805]; ACTB (IntAct/BioGRID) [PMID 21900206]; ACTL6B (IntAct/BioGRID) [PMID 21900206]; ADAMTS10 (IntAct/BioGRID) [PMID 21900206]; AKT1 (IntAct/BioGRID/HPRD) [PMID 11463845, 11756412, 16982699, 25241761]; AKT2 (BioGRID) [PMID 16982699]; ALAS1 (IntAct/BioGRID) [PMID 21900206]; AMOT (BioGRID) [PMID 23443559]; ANGPT2 (IntAct/BioGRID) [PMID 21900206]; ANKRD17 (BioGRID) [PMID 23443559]; APEX1 (BIND) [PMID 15674341]; APLP1 (IntAct/BioGRID) [PMID 21900206]; APP (BioGRID) [PMID 21832049]; ARIH2 (BioGRID) [PMID 35732617]; ATF2 (BIND) [PMID 15546613]; ATM (BioGRID) [PMID 16952553]; ATP5F1B (IntAct/BioGRID) [PMID 21900206]; ATP6V1A (IntAct/BioGRID) [PMID 21900206]; ATXN3 (IntAct/BioGRID) [PMID 21900206]; BAD (IntAct/BioGRID) [PMID 21988832]; BAG6 (IntAct/BioGRID) [PMID 21900206, 21988832].
CDKN1A interacts with BCCIP (BioGRID/HPRD) [PMID 10878006, 14726710, 19713748]; BMI1 (IntAct/BioGRID) [PMID 34316702]; BRAP (BioGRID) [PMID 15340083]; CABLES1 (BioGRID) [PMID 24975575]; CAMK2D (BioGRID) [PMID 23443559]; CASP3 (IntAct/BioGRID/HPRD) [PMID 9660939, 9799125, 10022118, 25241761, 30320919]; CCDC85B (IntAct/BioGRID/HPRD) [PMID 16189514]; CCN3 (BioGRID) [PMID 8756624]; CCNA1 (BIND/IntAct/BioGRID/HPRD) [PMID 7478582, 8756624, 10022926, 12383116, 15232106, 16009130 and 5 more]; CCNA2 (BIND/IntAct/DIP/BioGRID) [PMID 8242751, 8662825, 8756624, 9380407, 9632134, 9660939 and 12 more]; CCNB1 (BIND/IntAct/BioGRID/HPRD) [PMID 8662825, 11559705, 15251430, 16082198, 17679094, 23443559 and 4 more]; CCNB2 (BIND/IntAct/BioGRID/HPRD) [PMID 15232106, 33961781]; CCNB3 (BioGRID) [PMID 33961781]; CCND1 (BIND/IntAct/DIP/BioGRID/HPRD) [PMID 7777546, 8101826, 8242751, 8657154, 8662825, 8756624 and 27 more]; CCND2 (IntAct/BioGRID/HPRD) [PMID 8756624, 9823309, 10022865, 11971966, 15169570, 16189514 and 11 more]; CCND3 (BIND/IntAct/DIP/BioGRID) [PMID 8756624, 9716181, 15232106, 16189514, 17517622, 21988832 and 16 more]; CCNE1 (BIND/IntAct/DIP/BioGRID/HPRD) [PMID 8242751, 8662825, 8756624, 8891332, 9218599, 9380407 and 18 more]; CCNE2 (BIND/IntAct/DIP/BioGRID/HPRD) [PMID 9840927, 9840943, 15232106, 23443559, 24358021, 26186194 and 4 more]; CCNO (BioGRID) [PMID 23443559, 33961781]; CCT7 (IntAct/BioGRID) [PMID 21900206]; CDC20 (IntAct/BioGRID/HPRD) [PMID 17679094, 23443559, 30833792, 33751805, 33961781]; CDC27 (BioGRID/HPRD) [PMID 17679094]; CDC45 (BIND/IntAct/BioGRID/HPRD) [PMID 15232106, 25241761]; CDC5L (BIND/IntAct/BioGRID/HPRD) [PMID 15232106]; CDC6 (BIND/IntAct/BioGRID) [PMID 15232106, 25241761].
CDKN1A interacts with CDC7 (BIND/IntAct/BioGRID) [PMID 15232106]; CDK1 (BIND/IntAct/BioGRID/HPRD) [PMID 9467962, 11559705, 17325029, 17679094, 21308745, 23602568 and 8 more]; CDK14 (IntAct/DIP/BioGRID/HPRD) [PMID 17517622, 23602568, 26186194, 28514442, 33961781]; CDK18 (BioGRID) [PMID 33961781]; CDK2 (BIND/IntAct/DIP/BioGRID/HPRD) [PMID 7777546, 7780738, 8101826, 8242751, 8622677, 8641969 and 63 more]; CDK3 (IntAct/BioGRID/HPRD) [PMID 9811456, 23443559, 23602568, 24218572, 26186194, 28514442 and 2 more]; CDK4 (BIND/IntAct/DIP/BioGRID/HPRD) [PMID 8242751, 8622677, 8756624, 8999999, 9106657, 9464540 and 21 more]; CDK5 (IntAct/BioGRID/HPRD) [PMID 11254741, 15890360, 23443559, 23455922, 23602568, 30833792 and 1 more]; CDK6 (BIND/IntAct/BioGRID/HPRD) [PMID 10022865, 15232106, 20102411, 23737759, 28514442, 33961781 and 1 more]; CDKN1B (IntAct/DIP/BioGRID) [PMID 24358021, 25241761]; CEBPA (BioGRID/HPRD) [PMID 9372966]; CELF3 (IntAct/BioGRID) [PMID 21900206]; CELF6 (BioGRID) [PMID 31534127]; CENPB (IntAct/BioGRID) [PMID 21900206]; CEP290 (BioGRID) [PMID 23443559]; CHEK1 (BioGRID) [PMID 11896572]; CHEK2 (BioGRID) [PMID 12897801]; CHGB (IntAct/BioGRID) [PMID 21900206]; CIZ1 (BioGRID/HPRD) [PMID 10529385]; CKS1B (IntAct/BioGRID) [PMID 23443559, 28514442, 30833792, 33961781]; CKS2 (BioGRID) [PMID 23443559, 33961781]; CLEC3B (IntAct/BioGRID) [PMID 21900206]; CLINT1 (BioGRID) [PMID 23443559]; CMTM6 (BioGRID) [PMID 35304440]; COG5 (IntAct/BioGRID) [PMID 30833792].
CDKN1A interacts with COL4A5 (IntAct/BioGRID) [PMID 21900206]; COPS6 (IntAct/BioGRID) [PMID 21900206]; CPNE2 (IntAct/BioGRID) [PMID 21900206]; CPNE6 (IntAct/BioGRID) [PMID 21900206]; CPVL (BioGRID) [PMID 23443559]; CREBBP (BIND/IntAct/BioGRID) [PMID 10764767, 15710329, 15743834, 25241761, 27626385, 33961781]; CRELD2 (IntAct) [PMID 21900206]; CRTC2 (BioGRID) [PMID 23443559]; CSAD (IntAct/BioGRID) [PMID 21900206]; CSNK2A1 (HPRD) [PMID 11255227]; CSNK2B (BioGRID/HPRD) [PMID 10679299]; CTNNB1 (BIND) [PMID 15735679]; CTSB (IntAct/BioGRID) [PMID 21900206]; CUL1 (BioGRID) [PMID 9736735]; CUL2 (BioGRID) [PMID 21074724]; CUL4A (BioGRID) [PMID 18794347, 26613412, 30945288]; CXCL13 (BioGRID) [PMID 24027428]; CYP21A2 (BIND) [PMID 8662825, 9632134]; CZIB (IntAct/HPRD) [PMID 16169070]; DAPK3 (BioGRID/HPRD) [PMID 15001356]; DCAF11 (BioGRID) [PMID 28446751]; DCX (BioGRID) [PMID 35952650]; DDAH2 (IntAct/BioGRID) [PMID 21900206]; DDB1 (BioGRID) [PMID 18703516, 18794347, 23443559]; DDB2 (IntAct/DIP) [PMID 19541625].
CDKN1A interacts with DDX5 (BIND) [PMID 15660129]; DEAF1 (IntAct/BioGRID) [PMID 21900206]; DHX9 (HPRD) [PMID 11254741]; DMWD (IntAct) [PMID 32814053]; DOCK7 (IntAct/BioGRID) [PMID 21900206, 23443559]; DTL (BioGRID) [PMID 18703516, 18794347, 20606006, 21628527, 23213251]; DUS1L (BioGRID) [PMID 35831314]; DYNC1I1 (IntAct/BioGRID) [PMID 21900206]; E2F1 (BIND/BioGRID) [PMID 11799066, 11799067, 15964998]; E2F4 (BIND/BioGRID) [PMID 11799066, 11799067, 15525513, 15782160, 33961781]; E2F5 (BioGRID) [PMID 33961781]; EEF1A1 (IntAct/BioGRID) [PMID 21900206]; EEF1B2 (IntAct/BioGRID) [PMID 30833792]; EFTUD2 (BioGRID) [PMID 23443559]; EIF2S3 (IntAct) [PMID 32814053]; EIF4EBP3 (BioGRID) [PMID 23443559]; EP300 (BIND/BioGRID) [PMID 11314031, 15664194, 18263614, 27626385]; EPPK1 (BioGRID) [PMID 23443559]; ERN1 (IntAct) [PMID 32814053]; ESR1 (BioGRID/HPRD) [PMID 12897156, 15743834, 17911387]; ESYT1 (IntAct/BioGRID) [PMID 30833792]; EXT2 (IntAct/BioGRID) [PMID 21900206]; F13A1 (IntAct/BioGRID) [PMID 21900206]; FAF1 (IntAct/BioGRID) [PMID 21900206]; FBN3 (IntAct/BioGRID) [PMID 21900206].
CDKN1A interacts with FBXL12 (BioGRID) [PMID 27215384]; FBXO21 (BioGRID) [PMID 23443559]; FBXO22 (BioGRID) [PMID 30808376]; FBXO32 (BioGRID) [PMID 21546904]; FBXO38 (BioGRID) [PMID 30804394]; FGB (IntAct/BioGRID) [PMID 21900206]; FGFR3 (IntAct) [PMID 32814053]; FHL3 (BioGRID) [PMID 30217970]; FKBP1A (IntAct) [PMID 32814053]; FKBPL (BioGRID) [PMID 15664193]; FLAD1 (IntAct/BioGRID) [PMID 21900206, 21988832]; FNDC11 (IntAct/BioGRID) [PMID 32296183]; FOXO1 (BIND/IntAct/BioGRID) [PMID 15084259, 25241761]; FOXO3 (BIND) [PMID 15084259]; FOXO4 (BIND) [PMID 15084259]; FZR1 (BioGRID) [PMID 33306668]; GADD45A (BioGRID/HPRD) [PMID 7478594, 10912791, 10973963, 15644315, 16772293, 22058036]; GADD45B (HPRD) [PMID 8700517]; GADD45G (BioGRID/HPRD) [PMID 10455148, 11022036]; GAPDH (BioGRID) [PMID 16474839]; GCKR (IntAct/BioGRID) [PMID 21988832]; GDF9 (IntAct/BioGRID) [PMID 21900206]; GET4 (IntAct/BioGRID/HPRD) [PMID 16169070]; GIGYF2 (BioGRID) [PMID 23443559]; GMNN (BIND/IntAct/BioGRID/HPRD) [PMID 15232106].
CDKN1A interacts with GNB2 (IntAct/BioGRID) [PMID 21900206]; GNB5 (IntAct/BioGRID) [PMID 21900206]; GNG12 (IntAct/BioGRID) [PMID 30833792]; GOLGA2 (IntAct/BioGRID) [PMID 32296183]; GPR33 (BioGRID) [PMID 19388052]; GSN (IntAct) [PMID 32814053]; H1-5 (BioGRID) [PMID 8662825]; H3-3A (BioGRID) [PMID 27626385]; H3-3B (BioGRID) [PMID 27626385]; H4C1 (BIND) [PMID 15688035, 15710329, 15765097]; H4C11 (BIND) [PMID 15688035, 15710329, 15765097]; H4C12 (BIND) [PMID 15688035, 15710329, 15765097]; H4C13 (BIND) [PMID 15688035, 15710329, 15765097]; H4C14 (BIND) [PMID 15688035, 15710329, 15765097]; H4C15 (BIND) [PMID 15688035, 15710329, 15765097]; H4C16 (BIND) [PMID 15688035, 15710329, 15765097]; H4C2 (BIND) [PMID 15688035, 15710329, 15765097]; H4C3 (BIND) [PMID 15688035, 15710329, 15765097]; H4C4 (BIND) [PMID 15688035, 15710329, 15765097]; H4C5 (BIND) [PMID 15688035, 15710329, 15765097]; H4C6 (BIND) [PMID 15688035, 15710329, 15765097]; H4C8 (BIND) [PMID 15688035, 15710329, 15765097]; H4C9 (BIND) [PMID 15688035, 15710329, 15765097]; HADHB (IntAct/BioGRID) [PMID 21900206]; HDAC1 (BIND/IntAct/BioGRID) [PMID 15674334, 15710329, 16082198, 20154723, 25241761].
CDKN1A interacts with HDAC11 (IntAct/BioGRID/HPRD) [PMID 16169070]; HDAC2 (BioGRID) [PMID 16082198]; HDAC4 (BioGRID) [PMID 16082198]; HDAC6 (BioGRID) [PMID 16082198]; HERC5 (BioGRID) [PMID 10581175]; HIF1A (BIND) [PMID 15780936]; HMGXB3 (IntAct/BioGRID) [PMID 21900206]; HNF4A (BIND) [PMID 14988562]; HNRNPA2B1 (BioGRID) [PMID 23443559]; HNRNPK (IntAct/BioGRID) [PMID 21988832]; HOOK2 (IntAct/BioGRID) [PMID 32296183]; HOXD8 (IntAct/BioGRID) [PMID 21900206]; HPD (IntAct/BioGRID) [PMID 21988832]; HSP90AA1 (BioGRID) [PMID 15664193]; HSPA1A (BioGRID) [PMID 23443559]; HSPA1B (BioGRID) [PMID 23443559]; HSPA2 (BioGRID) [PMID 23443559]; HSPA5 (BioGRID) [PMID 23443559]; HSPA7 (BioGRID) [PMID 23443559]; HSPA8 (BioGRID) [PMID 23443559]; HSPA9 (BioGRID) [PMID 23443559]; HSPD1 (BioGRID) [PMID 35831314]; IGF2BP1 (BioGRID) [PMID 23443559]; IGFBP2 (BioGRID) [PMID 32302288]; IKBKG (BioGRID) [PMID 19609363].
CDKN1A interacts with IKZF3 (IntAct/BioGRID) [PMID 25416956]; INCA1 (IntAct/BioGRID) [PMID 32296183]; ING5 (IntAct/BioGRID) [PMID 21900206]; INPP5K (IntAct/BioGRID) [PMID 21900206]; IRS4 (BioGRID) [PMID 23443559]; JUN (BIND/BioGRID) [PMID 15546613, 20102411, 33572115]; KAT2B (BIND/BioGRID) [PMID 15897882, 22995475]; KDM1A (BioGRID) [PMID 26062444]; KDM5A (BIND) [PMID 15949438]; KIFC3 (IntAct/BioGRID) [PMID 32296183]; KLHL23 (IntAct/BioGRID) [PMID 21900206]; KMT2B (IntAct/BioGRID) [PMID 21900206]; KRT31 (IntAct/BioGRID) [PMID 25416956, 32296183]; KRTAP3-1 (IntAct/BioGRID) [PMID 32296183]; LATS2 (BioGRID) [PMID 23886938]; LRIF1 (IntAct/BioGRID) [PMID 21900206]; LRP2BP (IntAct/BioGRID) [PMID 32296183]; LRPPRC (BioGRID) [PMID 23443559]; LRR1 (BioGRID) [PMID 21074724]; LZTS2 (IntAct/BioGRID) [PMID 32296183]; MAP3K5 (BioGRID/HPRD) [PMID 12820963, 17325029]; MAPK14 (BioGRID) [PMID 12058028]; MAPK8 (BioGRID/HPRD) [PMID 12058028, 20102411]; MARK2 (BioGRID) [PMID 23443559]; MCM10 (BIND/IntAct/BioGRID/HPRD) [PMID 15232106].
CDKN1A interacts with MCM7 (IntAct) [PMID 16289477]; MDM2 (BIND/IntAct/BioGRID/HPRD) [PMID 14633995, 14761977, 15546622, 17139261, 17373842, 20086099 and 2 more]; MDM4 (BioGRID) [PMID 18086887, 21148311]; MED1 (BIND) [PMID 15989967]; MED21 (BIND) [PMID 15989967]; MED31 (IntAct/BioGRID) [PMID 21900206]; MEOX2 (BioGRID) [PMID 32296183]; MGMT (BioGRID) [PMID 16226712, 29510343]; MITF (BIND) [PMID 15716956]; MKRN1 (IntAct/BioGRID) [PMID 19536131, 34504644]; MOGS (BioGRID) [PMID 23443559]; MSH2 (IntAct/BioGRID) [PMID 21900206]; MTUS2 (IntAct/BioGRID) [PMID 32296183]; MUC1 (BIND) [PMID 15710329]; MYC (BIND) [PMID 15084259, 15780936, 15856024]; MYCN (BioGRID) [PMID 26062444]; NABP2 (IntAct) [PMID 21242961]; NCL (BioGRID) [PMID 23443559]; NCOR1 (BioGRID) [PMID 21088000]; NCOR2 (BioGRID) [PMID 21088000]; NEDD4 (BioGRID) [PMID 31831018]; NFE2L2 (BioGRID) [PMID 19560419]; NFKB1 (BioGRID) [PMID 33572115]; NFYA (BioGRID) [PMID 24407240]; NGFR (IntAct/BioGRID) [PMID 21900206].
CDKN1A interacts with NKD2 (BioGRID) [PMID 21988832]; NMRK2 (IntAct/HPRD) [PMID 16169070]; NPM1 (BioGRID) [PMID 15964625, 19221506]; NPRL2 (IntAct/BioGRID) [PMID 21900206]; NR1H2 (IntAct/BioGRID) [PMID 21988832]; NR4A1 (HPRD) [PMID 17139261]; NRBP1 (IntAct/BioGRID) [PMID 21900206]; NSUN2 (BioGRID) [PMID 35356984]; NTN4 (BioGRID) [PMID 23443559]; OPTN (BioGRID) [PMID 19609363]; OTUB1 (IntAct/BioGRID) [PMID 21900206]; PARP1 (BioGRID/HPRD) [PMID 12930846, 20302655, 20303835]; PAX3 (BIND) [PMID 15688035]; PCLAF (IntAct/BioGRID) [PMID 30833792, 33961781]; PCNA (BIND/IntAct/DIP/BioGRID/HPRD) [PMID 7780738, 7911228, 7915843, 8101826, 8647134, 8662825 and 55 more]; PDE4DIP (IntAct/BioGRID) [PMID 21900206]; PDHB (IntAct/BioGRID) [PMID 21900206]; PDHX (BioGRID) [PMID 23443559]; PHKA1 (BioGRID) [PMID 23443559]; PHKG2 (BioGRID) [PMID 23443559]; PIAS2 (BIND) [PMID 15580267, 15780936]; PIM1 (BioGRID/HPRD) [PMID 12431783]; PKM (IntAct/BioGRID) [PMID 21900206, 27810895]; POLD2 (BIND) [PMID 12522211]; POLR2A (BIND/BioGRID) [PMID 15899964, 21088000].
CDKN1A interacts with POLRMT (BIND) [PMID 16079853]; PPFIA1 (BioGRID) [PMID 23443559]; PPFIBP1 (BioGRID) [PMID 23443559]; PPM1D (BioGRID) [PMID 33503543]; PPP1R18 (IntAct/BioGRID) [PMID 30833792]; PRKACA (BioGRID) [PMID 11463845]; PRKAR1B (IntAct/BioGRID) [PMID 32296183]; PRKCH (HPRD) [PMID 11175348]; PRKN (BioGRID) [PMID 31112565]; PRPF8 (BioGRID) [PMID 23443559]; PSMA3 (BioGRID/HPRD) [PMID 11350925, 20086099, 20308078, 36291102]; PSMC2 (IntAct/BioGRID) [PMID 27107012]; PSMC5 (BioGRID) [PMID 18086887]; PSMD2 (BioGRID) [PMID 18086887, 29777785]; PSME3 (BioGRID) [PMID 17588519, 21445096, 27215384]; PUF60 (BioGRID) [PMID 23443559]; PUM1 (BioGRID) [PMID 23443559]; QARS1 (IntAct/BioGRID) [PMID 21900206]; RAB1A (IntAct/BioGRID/HPRD) [PMID 16169070]; RACK1 (IntAct/BioGRID/HPRD) [PMID 16169070]; RAI1 (IntAct/BioGRID) [PMID 21900206]; RARA (BioGRID) [PMID 15964625, 19221506]; RAVER1 (BioGRID) [PMID 23443559]; RB1 (BIND/IntAct/BioGRID/HPRD) [PMID 10486249, 15681588, 15716956, 15949438]; RBBP4 (IntAct/BioGRID) [PMID 21900206].
CDKN1A interacts with RBL2 (BIND/BioGRID) [PMID 15525513, 15949438, 23443559, 33961781]; RBM48 (IntAct/BioGRID) [PMID 21900206]; REL (IntAct/BioGRID) [PMID 32296183]; RHOBTB1 (BIND) [PMID 15949438]; RNF114 (BioGRID) [PMID 31209351]; RNF126 (BioGRID) [PMID 23026136, 33149608]; RNF144B (BioGRID/HPRD) [PMID 12853982]; RNF4 (BioGRID) [PMID 29180619]; RPA1 (HPRD) [PMID 11254741]; RPL18 (IntAct/BioGRID) [PMID 21988832]; RPL35 (BioGRID) [PMID 21988832]; RPS14 (BioGRID) [PMID 35952650]; RPS16 (BioGRID) [PMID 23443559]; RPS2 (IntAct/BioGRID) [PMID 21900206]; RPS25 (BioGRID) [PMID 23443559]; RPS27A (DIP) [PMID 19541625]; RPS4X (BioGRID) [PMID 23443559]; RPS9 (BioGRID) [PMID 23443559]; RRM2B (BioGRID) [PMID 17210678]; RUSC2 (IntAct/BioGRID) [PMID 26496610]; S100A8 (IntAct/BioGRID) [PMID 21900206]; SARS1 (IntAct) [PMID 32814053]; SBF1 (BioGRID) [PMID 23443559]; SCML2 (IntAct/DIP) [PMID 24358021]; SDF4 (IntAct/BioGRID) [PMID 21900206].
CDKN1A interacts with SET (BioGRID/HPRD) [PMID 12407107, 16474839, 27626385]; SETDB1 (IntAct/BioGRID) [PMID 21900206]; SHISA6 (IntAct/BioGRID) [PMID 32296183]; SIPA1 (IntAct/BioGRID) [PMID 21988832]; SKP1 (IntAct/BioGRID) [PMID 16376880, 25241761, 27215384]; SKP2 (IntAct/BioGRID/HPRD) [PMID 13678583, 15980415, 16376880, 17477906, 17679094, 18794347 and 7 more]; SLC25A11 (IntAct/HPRD) [PMID 16169070]; SLC9A5 (BioGRID) [PMID 33961781]; SMAD3 (BioGRID) [PMID 22995475]; SMAD4 (BIND/IntAct/BioGRID) [PMID 15084259, 25241761]; SMARCA4 (BIND) [PMID 15780937]; SNRNP200 (BioGRID) [PMID 23443559]; SNTB2 (BioGRID) [PMID 23443559]; SP1 (BIND) [PMID 11314031, 15674334, 15780936]; SP110 (IntAct/BioGRID) [PMID 21900206]; SP3 (BIND) [PMID 11314031]; SPRED1 (IntAct/BioGRID) [PMID 21900206, 32814053]; SS18 (IntAct/BioGRID) [PMID 26496610]; SSX2 (BioGRID) [PMID 26496610]; SSX2B (BioGRID) [PMID 26496610]; STAT3 (IntAct/BioGRID/HPRD) [PMID 10764767, 25241761]; STAT5B (IntAct/BioGRID) [PMID 32296183]; STUB1 (BioGRID) [PMID 28232384]; SUMO3 (IntAct/BioGRID) [PMID 21900206]; SUPT6H (BioGRID) [PMID 23443559].
CDKN1A interacts with TAF1 (BIND) [PMID 15899964]; TAF4B (BIND) [PMID 15601843]; TAF5L (IntAct/BioGRID) [PMID 21900206]; TBC1D4 (BioGRID) [PMID 23443559]; TCF4 (IntAct/BioGRID) [PMID 25416956]; TEX11 (IntAct/BioGRID/HPRD) [PMID 16189514, 25416956, 30217970]; TFDP1 (BioGRID) [PMID 33961781]; TFDP2 (BioGRID) [PMID 33961781]; TFIP11 (IntAct/BioGRID) [PMID 32296183]; TK1 (BioGRID/HPRD) [PMID 11389691]; TLE1 (IntAct/BioGRID) [PMID 21900206]; TMSB4X (IntAct/BioGRID) [PMID 21900206]; TNIP1 (IntAct/BioGRID) [PMID 21988832]; TNIP2 (BioGRID) [PMID 21988832]; TNKS (BioGRID) [PMID 36383218]; TNKS2 (BioGRID) [PMID 36383218]; TOP1 (HPRD) [PMID 11254741]; TP53 (BIND/IntAct/BioGRID/HPRD) [PMID 9121469, 11896572, 12897156, 15525514, 15574328, 15660129 and 19 more]; TP53BP1 (IntAct/BioGRID) [PMID 29656893]; TP63 (BIND) [PMID 15856012]; TP73 (BIND/BioGRID) [PMID 15572666, 15856012, 15893728]; TRAF1 (IntAct/BioGRID) [PMID 25416956]; TRDN (HPRD) [PMID 15232106]; TRIM21 (BioGRID) [PMID 33900537]; TRIM27 (BioGRID) [PMID 33251042].
CDKN1A interacts with TRIM3 (BioGRID) [PMID 24393003]; TRIM39 (BioGRID) [PMID 23213251]; TRIM54 (IntAct/BioGRID) [PMID 25416956, 32296183]; TRIM71 (BioGRID) [PMID 31732746]; TRIOBP (IntAct/BioGRID) [PMID 30833792]; TRMT2A (IntAct/BioGRID) [PMID 21900206]; TRRAP (BioGRID) [PMID 12897156]; TSG101 (BioGRID/HPRD) [PMID 11943869]; TTLL5 (IntAct/HPRD) [PMID 16169070]; TUBA1A (IntAct/BioGRID) [PMID 21900206, 23443559]; TUBB (BioGRID) [PMID 23443559]; TUBB2B (IntAct/BioGRID) [PMID 21900206]; TUBB3 (IntAct/BioGRID) [PMID 21900206]; TXN (BioGRID) [PMID 21988832]; TXNDC11 (BioGRID) [PMID 21988832]; UBA52 (DIP) [PMID 19541625]; UBB (IntAct/DIP/BioGRID) [PMID 17662948, 19541625, 23443559]; UBC (IntAct/DIP) [PMID 19536131, 19541625]; UBE2D1 (IntAct/BioGRID) [PMID 21900206]; UBQLN1 (IntAct) [PMID 32814053]; UBR4 (BioGRID) [PMID 23443559]; UBR5 (BioGRID) [PMID 23443559]; UHRF2 (BioGRID) [PMID 29923055]; UNC119 (IntAct/BioGRID) [PMID 21900206]; UPF1 (BioGRID) [PMID 31732746].
CDKN1A interacts with USHBP1 (IntAct/BioGRID) [PMID 32296183]; USP11 (BioGRID) [PMID 23443559, 29666278, 35414784]; USP4 (IntAct/BioGRID) [PMID 21900206]; VCP (BioGRID) [PMID 23383273]; VDR (BioGRID) [PMID 21088000]; VHL (BioGRID) [PMID 28425505]; VIM (IntAct/BioGRID) [PMID 21900206]; VPS51 (BioGRID) [PMID 21988832]; WDR73 (IntAct/BioGRID) [PMID 21900206]; WIZ (IntAct/BioGRID) [PMID 21900206]; YTHDF1 (BioGRID) [PMID 23443559]; YWHAQ (BioGRID) [PMID 20086099]; ZBTB16 (IntAct/BioGRID) [PMID 21900206]; ZBTB17 (BIND) [PMID 15856024, 16142238]; ZBTB48 (IntAct/BioGRID) [PMID 21900206]; ZNF135 (IntAct/BioGRID) [PMID 21900206]; ZNF148 (BioGRID) [PMID 16952553]; ZNF431 (IntAct/BioGRID) [PMID 21900206].
CDKN1A is in a complex with CCNB1 (CORUM) [PMID 7903056]; CCNB2 (CORUM) [PMID 7903056]; CCND1 (CORUM) [PMID 7903056, 9467962]; CCND3 (CORUM) [PMID 7903056, 8930396]; CDK1 (CORUM) [PMID 7624128, 7903056]; CDK2 (CORUM) [PMID 7903056]; CDK4 (CORUM) [PMID 7903056, 8930396, 9467962]; CDK5 (CORUM) [PMID 7903056]; CDK6 (CORUM) [PMID 8930396]; FKBPL (CORUM) [PMID 15664193]; HSP90AA1 (CORUM) [PMID 15664193]; PCNA (CORUM) [PMID 7903056, 8861913]; TP53 (CORUM) [PMID 7624128].